Organism: Bos taurus
Source: Gene Ontology annotations
Aspect: cellular component
Evidence codes: IBA biological aspect of ancestor; IEA electronic annotation; ISS sequence or structural similarity

Genes annotated directly (6):
- ORMDL1 (ORMDL sphingolipid biosynthesis regulator 1): part of, IBA
- ORMDL2 (ORMDL sphingolipid biosynthesis regulator 2): part of, IBA
- ORMDL3 (ORMDL sphingolipid biosynthesis regulator 3): part of, ISS; IBA
- SPTLC1: part of, ISS
- SPTSSA: part of, ISS; IBA; IEA
- SPTSSB: part of, ISS; IBA; IEA

GO term: serine palmitoyltransferase complex
A protein complex that catalyses the condensation of L-serine with palmitoyl-CoA to form 3-ketosphinganine, the sphingoid base which is the starting point for all sphingolipids. In bacteria the enzyme is a cytoplasmic homodimer, whereas in eukaryotes the enzyme is a multiprotein complex localised to the endoplasmic reticulum. The eukaryotic complex consists of catalytic components (SPTLC1, SPTLC2 and SPTLC3 in humans; LCB1 and LCB2 in S. cerevisiae) and regulatory components, which include activators (SPTSSA/SPTSSB in humans, TSC3 in S. cerevisiae) and negative regulators (ORMDL1/ORMDL2/ORMDL3 in humans, ORM1/2 in S. cerevisiae ).
Identifier: GO:0017059
Parent terms: is a palmitoyltransferase complex
